Organism: Xenopus laevis
Source: Alliance of Genome Resources disease annotations
Evidence codes: IEA electronic annotation

Associated genes (2):
- ttc29.L (tetratricopeptide repeat domain 29 L homeolog): implicated via orthology, IEA based on TTC29 (Hsa)
- ttc29.S (tetratricopeptide repeat domain 29 S homeolog): implicated via orthology, IEA based on TTC29 (Hsa)

Disease: spermatogenic failure 42
A spermatogenic failure characterized by multiple morphologic abnormalities of the flagella resulting in severly impaired sperm progressive motility and infertility that has material basis in homozygous or compound heterozygous mutation in the TTC29 gene on chromosome 4q31.22.
Identifier: DOID:0111923
Synonyms: SPGF42
Parent terms: is a autosomal recessive disease; is a spermatogenic failure
